Transcription factor: NPAS2 (neuronal PAS domain protein 2)
Species: Homo sapiens
Database: ChEA3 tissue library, cervix
Content: genes co-expressed with the factor in samples of this tissue

Co-expressed genes (299):
RAB11FIP1P1 NPIPA1 SNX18P3 RP11-347C12.1 NUTM2D AC138969.4 NPIPB5 DGCR8 ANKRD18A TBC1D3B PKD1P1 TPCN2 NAV2 RP11-124L9.2 NPIPB4 TACR1 NOSTRIN RPSAP51 NPIPB9 RLIMP1 RP5-916O11.3 DOCK6 TRAPPC12 CEP295NL AP000347.2
RP11-392E22.9 SPIN2A GABRE SMG1P7 SGSM2 NUTM2E PKD1P6 BMS1P1 LAMA5 TNPO2 SLC22A25 TANC1 RP11-216N14.7 COL27A1 BLK RP11-188C12.2 DDX11 BX004987.1 EEF1D ZFPM2 RP11-274J7.3 CUL9 RP11-453N18.1 POLE SMG1P1
DDX18P5 DDX12P NANOGP4 TMEM63A RNF113B USP36 ANKMY1 CTD-2083E4.5 ATG16L2 P2RY8 NPIPB3 SLC45A4 CRTC3 RP11-958N24.1 HERC2P2 POTEC PHB1P19 RP11-241F15.10 SPRN TTN SMG1 RP11-974F13.5 RBBP4P1 RIMKLB NRBP2
RP11-384K6.6 NUTM2G RP1-145M24.1 KLHL22 NBPF19 NFATC2IP ATP10B RP11-74D7.1 KRT20 WDR27 SPDYE2 NOD1 RP11-22B23.1 RP11-1212A22.4 KRT18P15 NBPF11 RP11-726G1.1 CYP2D6 CCDC57 AL589743.1 CICP14 GOLGA8B NUTM2B KRT12 AGAP4
MAPK8IP3 AC012066.1 RPL7AP34 FBXW8 FUS NCBP3 ENOSF1 GOLGA8A OVOS2P OMD TEN1-CDK3 KATNIP RP11-767L7.1 DNAH1 TMEM44 DUXAP9 RBP5 AGO2 SZT2 RP11-472I20.6 WASH5P ARHGEF4 KMT2D STXBP5L KRT8P50
HECTD4 FLRT1 GABBR1 AL354822.1 GPR135 TTLL4 FOXK2 PRSS48 QRSL1P3 ANKRD61 ITFG2 COL7A1 GOLGA8IP PRH2 KNOP1P2 RP11-82O19.2 ZNF75BP CFAP44 MTG1 LRRC37A2 RP11-162A12.3 HERC2P3 OR6L2P PGGHG CLDN5
L3MBTL1 SNX18P25 PLXNB1 RP13-39P12.2 CTD-2012J19.1 KCTD13 TBC1D10C EEF1B2P7 RGL4 ACCS SH3GL1P2 MROH1 PFN1P2 MLLT6 TAF1 RP11-456J20.1 ATP8A2P2 ZFP41 RP11-848G14.5 CH17-5A7.1 OGT KRT8P39 CECR7 RNF213 B4GALNT2
RP11-98J23.2 PRDM11 SCART1 ACAD9 KANSL1 SLC9A8 HERC2P9 EIF4HP2 CPLX2 ARID1B SMG1P2 FBLN7 ZXDC GGA2 BMS1P22 SLC5A4 GADL1 SMG1P4 PHKG2 OFD1P17 EPN2 IGFL4 TRMU MPRIP ASXL1
OBSCN MYO19 TNRC6A HNRNPMP1 ULK4P1 NDUFA9P1 XXBAC-B562F10.11 CLN6 TICRR ZNF124 PPIL2 RP11-98J23.1 YPEL4 CHKA TAS2R14 CAPS2 PILRB AC004893.10 CDAN1 THSD4 EDDM3CP POTEI TEPSIN AC005042.2 SMG1P3
TIGD1 UNC5C SETD5 CSPG4P12 DZIP1L KNDC1 GOLGA8N CLUHP3 NPIPB6 D2HGDH NBEAL2 OGN HELLS CLDN18 OR7A19P CLSTN3 NOTCH2NLA PICK1 WASH2P RP11-22B10.3 MAN2A2 DLG5 NR2C2 CYP4A22 ZBTB12BP
CH17-431G21.1 PI4KA ZNF471 PMM2 NBPF20 TAS2R30 GSTM2 RP11-290L1.4 INPP4A TENT4A TAS2R13 PDE8B CEP72 GUSBP2 LRP5L ARHGAP11B L3HYPDH GTPBP1 SPDYE1 P2RX6 GUSBP4 FP325331.1 GOLGA8H KYNU RP11-820K3.4
ALDH7A1P1 MTHFD1P1 PHF12 MICAL3 ESPL1 NBPF9 MZF1 DDX39B CENPP ZNF75D ZNF767P TAB3 ZNF512B RP11-274B21.3 SF3A3P1 NBPF15 RP11-180P8.5 MARK2P8 CPSF1 MORC4 NANOGP5 CDRT4 MTHFD1L ERVW-1
